Organism: Homo sapiens
Source: Gene Ontology annotations (part 1 of 2)
Aspect: cellular component
Evidence codes: EXP inferred from experiment; HDA high-throughput direct assay; IBA biological aspect of ancestor; IC inferred by curator; IDA direct assay; IEA electronic annotation; IGI genetic interaction; IMP mutant phenotype; ISS sequence or structural similarity; NAS non-traceable author statement; TAS traceable author statement

Genes annotated directly (443):
- KCNN2: located in, IDA PMID:19815520
- LIPG: located in, IDA PMID:23918928
- CCR5: is active in, IDA PMID:29739880 | located in, IDA PMID:10521508; IEA
- CD200: is active in, IBA | located in, IDA (part of peripheral blood mononuclear cell; part of B cell; part of T cell; part of cerebellum; part of nerve) PMID:11260322; TAS (part of thymocyte; part of T cell; part of neuron; part of endothelial cell; part of B cell) PMID:9295026; ISS (part of CNS neuron (sensu Vertebrata); part of B cell; part of follicular dendritic cell; part of endothelium; part of spleen); ISS (part of hippocampal neuron); 1 more
- ANXA2: located in, IDA (part of endothelial cell) PMID:10809787; IDA PMID:25139904; IEA
- FGB: located in, IDA PMID:6777381
- VCAM1: located in, IDA PMID:1715889; IDA PMID:23474851; IEA
- CHRNA1: located in, IDA PMID:12928480; IEA
- ACVRL1: located in, IDA PMID:8242742
- AJAP1: located in, IDA (part of epithelial cell) PMID:14595118
- ADGRV1: located in, IDA PMID:10976914
- SPARC: located in, IDA PMID:15389586; IDA (part of stromal cell) PMID:3400777
- C1QB: located in, EXP PMID:34155115; IEA
- CD74: is active in, IBA | located in, IDA PMID:17045821; IDA PMID:19665027; IDA (part of stem cell) PMID:22952837
- C2 (complement C2): located in, EXP PMID:6602833; IEA
- DSG2: located in, HDA PMID:19581412; IDA PMID:27338829
- MPZL1: located in, HDA PMID:19581412
- ADAM17: located in, IDA PMID:18383040; IDA PMID:18625725; IDA PMID:9034190
- ELANE: located in, IDA PMID:12114510
- HLA-B: located in, HDA PMID:19581412; IDA PMID:22031944; IDA PMID:9754572; IEA
- NDP: located in, IDA PMID:17955262
- FGF10: is active in, IDA PMID:17959718 | located in, NAS PMID:11923311; IDA (part of urothelial cell) PMID:16597614
- TFPI: located in, HDA PMID:19581412; IDA (part of endothelial cell of umbilical vein) PMID:21868574
- CALR: located in, EXP PMID:10358038; TAS PMID:15474971; IEA
- NLGN4X: located in, IDA PMID:15150161; IDA PMID:17292328; IDA PMID:19726642
- THBS1: located in, IDA PMID:2435757; IDA PMID:3084490; IDA PMID:6777381; IEA
- CD5L: located in, IDA PMID:25284781; IEA
- ATP5IF1: located in, IDA PMID:15528193
- C1QC: located in, EXP PMID:34155115; IEA
- TMX3: is active in, IBA | located in, IDA PMID:19995400; IEA
- LYZL6: located in, EXP PMID:28182716; IEA
- FCRL2: located in, IDA PMID:16849395; IEA
- PTPRK: located in, IDA PMID:18276111
- AIMP1: located in, IDA PMID:11741979
- ULBP2: located in, IDA PMID:18676862
- ABCB1: located in, IDA PMID:19384922
- ABCB11: located in, IMP PMID:15791618
- THY1: located in, IDA (part of skin fibroblast) PMID:9749990; IEA
- SPTB: located in, IDA PMID:10867799
- SLC39A6: located in, HDA PMID:19581412
- HLA-C: located in, IDA PMID:22031944; IDA PMID:9754572; IEA
- PTPRJ: located in, IDA PMID:12913111
- CLEC17A (C-type lectin domain containing 17A): located in, IDA PMID:19419970
- C1S: located in, EXP PMID:34155115; IEA
- LDLR: located in, IDA PMID:17461796; ISS (part of adrenal cortex); IEA
- CEACAM1: is active in, IBA | located in, IDA PMID:25363763; ISS
- SLAMF8: located in, NAS PMID:11313408
- DPP4: located in, IDA PMID:10900005; IDA PMID:11772392; IDA PMID:7594462; IDA PMID:8101391
- DIP2A: is active in, IBA | located in, IDA PMID:20054002
- CYP2W1: located in, IDA PMID:20805301
- LPAR1: located in, IDA PMID:19306925; EXP PMID:25025571; IEA
- CD46: located in, IDA PMID:23086448; IEA
- CD109: located in, HDA PMID:19581412
- KLRK1: located in, IDA PMID:10426994; IDA PMID:15294961; IEA
- CXCR2: located in, IDA PMID:10878382
- IDE: located in, IDA (part of endothelial cell of vascular tree; part of cerebral cortex endothelial cell) PMID:16511862; IDA PMID:17055432; ISS (part of neuron); IEA
- KCNJ1: is active in, IDA PMID:21081491
- IGHM: located in, IDA (part of B cell) PMID:22427638
- FOLR2: located in, IDA (part of monocyte) PMID:25015955
- NT5E: located in, HDA PMID:19581412
- ADAMTS13: located in, NAS PMID:11557746
- PCSK9: located in, IDA PMID:17461796; IEA
- ACKR3: located in, IDA PMID:22457824
- ITGA6: is active in, IBA | located in, IDA (part of embryonic stem cell) PMID:19933311; IDA (part of mesenchymal stem cell of the bone marrow) PMID:20563599; IDA (part of embryonic stem cell) PMID:23154389; HDA (part of embryonic stem cell) PMID:23658023; 1 more
- AAMP: located in, IDA PMID:10329261
- ACVR1B: located in, IDA PMID:12665502
- PTGFRN: located in, HDA PMID:19581412
- GLDN: is active in, IBA | located in, IDA PMID:27616481
- ADAM15: located in, IDA (part of macrophage) PMID:22505472
- RAMP2: is active in, IBA | located in, IDA PMID:14722252
- GPR37: is active in, IEA | located in, IDA PMID:16443751
- PLAU: is active in, IDA PMID:1829461 | located in, IDA PMID:18835034
- BMP2: located in, IDA PMID:22227436
- KCNE2 (potassium voltage-gated channel subfamily E regulatory subunit 2): located in, IDA (part of cardiac muscle cell) PMID:22180649
- DCSTAMP: is active in, IBA | located in, IDA PMID:11169400; IEA
- LGALS3 (galectin 3): located in, ISS (part of macrophage; part of microglial cell)
- TYROBP: is active in, IDA PMID:10799849; IBA | located in, IDA PMID:15294961; IEA
- SPN: located in, IDA (part of T cell) PMID:12354383; IDA PMID:20605918
- LILRB4: located in, IDA PMID:19833736; IDA PMID:9151699
- FURIN: located in, IDA PMID:16537537
- MYO18A: located in, EXP PMID:16087679; IEA
- VAMP5 (vesicle associated membrane protein 5): located in, IDA PMID:21151919
- TMEM8B: located in, IDA PMID:15498789
- SLC6A3: located in, IDA PMID:21399631; IEA
- SLC26A9: located in, IDA PMID:17673510; IDA PMID:20658517; IDA PMID:22544634
- ANO6: located in, HDA PMID:19581412
- CD200R1: located in, IDA (part of perivascular macrophage; part of cerebellum; part of perivascular macrophage; part of spinal cord; part of perivascular macrophage) PMID:19151626; ISS (part of peritoneal macrophage); IEA
- ATP5F1B: located in, IDA PMID:17510399
- FAS: located in, IDA PMID:22891283
- SCUBE3: located in, IDA PMID:15234972; IDA PMID:33308444; IEA
- DMD: located in, IDA PMID:10867799
- PROCR: located in, HDA PMID:19581412
- ITGAL: is active in, IBA | located in, IDA PMID:19029120; IDA (part of lymphocyte) PMID:19234460; HDA (part of dendritic cell, human) PMID:23981064; IEA
- TREML2 (triggering receptor expressed on myeloid cells like 2): is active in, IBA | located in, IDA PMID:18650384
- ADGRF5: located in, IDA PMID:23684610
- TIGIT: is active in, IBA | located in, IDA PMID:19011627
- USP14: located in, IDA PMID:19106094
- ICAM1: located in, HDA PMID:19581412; HDA (part of dendritic cell, human) PMID:23981064
- RALA: located in, IDA PMID:19306925
- DSCAML1: located in, IDA PMID:11453658
- PROM2: located in, IEA; ISS (part of apical plasma membrane; part of epithelial cell; part of basolateral plasma membrane; part of epithelial cell) PMID:12514187
- NLGN1: located in, ISS; ISS PMID:26440732
- TNF: located in, IDA PMID:18355445
- HLA-F: located in, IDA (part of peripheral blood mononuclear cell) PMID:20865824
- TGFBR1: located in, IDA PMID:25893292; IEA
- CD36: is active in, IBA | located in, IDA PMID:10772654; TAS PMID:29111364; ISS
- ENO1: located in, IDA (part of luminal cell of lactiferous duct) PMID:12666133; IDA (part of macrophage) PMID:19433310
- PDGFC: located in, IDA PMID:10806482
- KCNH2: located in, IDA PMID:21536673
- ADRA2B: located in, IDA PMID:27901063
- CD28 (CD28 molecule): located in, IDA PMID:15067037; IEA
- PKD2L1: colocalizes with, ISS; IEA
- NECTIN2: located in, IDA PMID:16831868
- CLCN3: located in, NAS PMID:12471024
- APOA4: colocalizes with, IDA PMID:1935934
- NRXN1: located in, IDA PMID:21424692; ISS
- HILPDA (hypoxia inducible lipid droplet associated): located in, IDA PMID:15930302
- ERP44: located in, IDA PMID:19995400; IEA
- ACE2: located in, IDA PMID:18343844; IDA PMID:24227843
- C1QBP: located in, IDA PMID:17881511
- IL2RB: located in, IDA PMID:15123770; IMP PMID:31040184; IMP PMID:31040185; IEA
- HLA-H: located in, IMP PMID:9162021; IEA
- NOD2: located in, IDA PMID:16714539
- CCR7: located in, IDA (part of T cell) PMID:18308860; IEA
- MIF (macrophage migration inhibitory factor): located in, IDA PMID:12782713
- BGN: located in, IDA PMID:2212616
- ITGB5 (integrin subunit beta 5): is active in, IBA | located in, IDA (part of embryonic stem cell) PMID:23154389; HDA (part of embryonic stem cell) PMID:23658023; IDA (part of mammary gland epithelial cell) PMID:24036928; IDA PMID:25063885; 1 more
- PRLR: located in, IDA PMID:10585417
- IQGAP2: located in, IDA (part of platelet) PMID:12515716
- CD58: located in, IDA (part of epithelial cell) PMID:15345303
- DCBLD2: located in, IDA PMID:11447234
- TFRC: located in, IDA PMID:7556058; IEA; ISS (part of brain microvascular endothelial cell) PMID:18619525
- GHRHR: located in, IDA PMID:1333056; IEA
- UPK1A: located in, IDA PMID:28228557
- TGFA: located in, IDA PMID:12743035
- SLC3A2: located in, HDA PMID:19581412; IDA PMID:25063885
- TGFB1: located in, IMP PMID:19366691; IEA
- CD1D: located in, IDA PMID:19124746
- TF: located in, IDA PMID:16195351
- GP6: located in, HDA (part of platelet) PMID:23382103; IEA
- CD151 (CD151 molecule (Raph blood group)): located in, IDA PMID:17716972
- MBP: located in, ISS (part of myelin)
- PRNP: located in, IDA PMID:18419754; HDA PMID:19581412; IEA
- ADIPOQ: located in, IDA PMID:10982546
- C1R: located in, EXP PMID:34155115; IEA
- SORL1: located in, IDA PMID:11294867
- AXL: located in, HDA PMID:19581412; IDA PMID:19657094 | part of, IDA PMID:21529875
- ADGRG2: located in, HDA PMID:19581412
- FGG: located in, IDA PMID:6777381
- ANXA4: located in, IDA PMID:22056994
- CD59: located in, IDA (part of mononuclear leukocyte) PMID:15907827
- ITGB8: is active in, IBA | located in, IDA PMID:1918072; IDA PMID:7525578
- ANGPTL3: located in, IDA PMID:12565906; IEA
- LMAN2: located in, IDA (part of macrophage) PMID:22016386
- ITGA2B: is active in, IBA | located in, HDA (part of platelet) PMID:23382103; IEA
- SLAMF9: located in, IDA PMID:31880316
- HLA-DPA1 (major histocompatibility complex, class II, DP alpha 1): located in, IMP PMID:20356827
- NRROS: is active in, IBA | located in, IDA PMID:29909984; IEA
- SMIM1: is active in, IBA | located in, IDA (part of erythrocyte) PMID:23505126; IMP (part of erythrocyte) PMID:23563606; IMP (part of erythrocyte) PMID:26452714
- DUOX2: located in, IGI with DUOXA1 PMID:22814254; IGI with DUOXA2 PMID:22814254
- ITGAV: is active in, IBA | located in, IDA PMID:1918072; HDA PMID:19581412; IDA (part of embryonic stem cell) PMID:19933311; IDA (part of mesenchymal stem cell of the bone marrow) PMID:20563599; 8 more
- FGA: located in, IDA PMID:6777381
- ITGB6: is active in, IBA; IEA
- HCST: located in, IDA PMID:10426994; IDA PMID:15294961
- MBL2 (mannose binding lectin 2): located in, EXP PMID:22966085; TAS PMID:2477488; EXP PMID:2573758; EXP PMID:8082295; 1 more
- ADTRP: located in, IDA (part of endothelial cell of umbilical vein) PMID:21868574
- MELTF: located in, IDA PMID:7556058
- C4A: located in, EXP PMID:8538770; IEA
- TIRAP: is active in, IDA PMID:12447441
- HSPA5: located in, EXP PMID:15098107; EXP PMID:20484814; EXP PMID:24355926; EXP PMID:27159390; 3 more
- CLU: located in, IDA (part of sperm) PMID:17567961
- CCR6: located in, IDA PMID:12081481; IEA
- TMEM102: located in, IDA PMID:17828305
- SIRPB1: located in, TAS (part of microglial cell) PMID:25795378
- TREML1: located in, IDA PMID:15128762; IEA
- GPRC5B: located in, ISS (part of ventricular zone; part of neocortex; exists during embryo development; part of brain ventricle; exists during post-embryonic development); IEA
- TMPRSS11F: located in, IDA PMID:28338078
- RC3H2: located in, IDA PMID:10938276
- RTN4R: located in, IDA PMID:16712417; IDA PMID:18411262; IDA PMID:20463223; IEA
- FCRL5: located in, IDA PMID:16849395; IEA
- PVR: located in, IDA PMID:16831868
- CD40LG: located in, IDA PMID:15067037; EXP PMID:7678552; IEA
- CD44: located in, IDA PMID:16809613; IDA PMID:17170110; IEA
- RTP2: is active in, IBA | located in, IDA PMID:15550249
- C1QA: located in, EXP PMID:34155115; IEA
- TNFSF18: is active in, IBA | located in, ISS; IEA
- F2R: located in, IDA (part of endothelial cell of umbilical vein) PMID:24732013
- PTPRT: located in, IDA PMID:18644975
- KRT10: located in, EXP PMID:19627498; IEA
- FZD10: located in, IDA PMID:18271942; IEA
- MRGPRX1: located in, IC PMID:20004959
- TLR2 (toll like receptor 2): located in, IDA PMID:12443841
- IL15RA: located in, IDA PMID:15123770; IEA
- APP: colocalizes with, NAS PMID:15457210 | is active in, IBA | located in, EXP PMID:11689470; EXP PMID:16154999; IDA PMID:18353773; IDA PMID:7593229; 1 more
- MET: located in, HDA PMID:19581412
- IGSF3: located in, HDA PMID:19581412
- PDIA3: is active in, IBA | located in, IDA PMID:19995400; IEA
- B4GALT1: located in, EXP PMID:1714903; IEA
- EGFR (epidermal growth factor receptor): located in, IDA PMID:25666625; IEA
- RTP1: is active in, IBA | located in, IDA PMID:15550249
- SEMA6D: located in, IMP PMID:12110693
- B2M: located in, EXP PMID:25356553; IEA
- ROBO1: located in, IDA PMID:12504588
- PLVAP: located in, IDA (part of epithelial cell) PMID:15155804; IDA (part of endothelial cell of umbilical vein) PMID:19420356
- ENPP1: is active in, IBA | located in, IDA PMID:10513816
- ANXA9 (annexin A9): located in, IDA PMID:10899159
- SCUBE1: located in, IDA PMID:12270931
- F3: located in, IDA PMID:17898544; HDA PMID:19581412; IEA
- CD33: located in, IDA PMID:28747436
- FCRL3: located in, IDA PMID:16849395; IEA
- PLXNB2: located in, HDA PMID:19581412
- CX3CL1: located in, IDA PMID:12714508; IEA
- CFB: located in, EXP PMID:30643019; IEA
- RAMP3: is active in, IBA | located in, IDA PMID:10882736; IDA PMID:14722252
- LILRB2: located in, IDA PMID:14971032; IDA PMID:22802125
- GJD3: located in, IDA PMID:12154091
- GRIN1 (glutamate ionotropic receptor NMDA type subunit 1): located in, ISS; ISS PMID:17526495
- IGF2R: located in, IDA PMID:10900005
- EPPIN: located in, IDA (part of sperm) PMID:17567961; IEA
- CLMP: located in, HDA PMID:19581412
- CEACAM8: located in, IDA PMID:8776764; IEA
- LMO7: located in, IDA PMID:17067998
- CLEC7A: is active in, IBA | located in, IDA (part of keratinocyte) PMID:24721111; IDA (part of intestinal epithelial cell) PMID:25251945; IEA
- ITGA3: is active in, IBA | located in, HDA PMID:19581412; IDA (part of embryonic stem cell) PMID:19933311; IDA (part of mesenchymal stem cell of the bone marrow) PMID:20563599; IDA PMID:21310825; 3 more
- HMGB1: located in, IDA (part of monocyte) PMID:19841752
- CXCR3: is active in, IDA PMID:20608915 | located in, IEA
- PLA2G1B: located in, IDA PMID:1918029
- ADAM8: located in, IDA PMID:17548643
- PACC1: located in, HDA PMID:19581412
- HAVCR2: is active in, IBA | located in, IDA PMID:25363763; IEA
- ITGAM: is active in, IBA | located in, IDA (part of lymphocyte) PMID:19234460; HDA (part of dendritic cell, human) PMID:23981064; IEA
- TLR4: located in, IDA (part of endothelial cell of umbilical vein) PMID:25204797
- IL1RAPL1: is active in, IBA | located in, ISS
- ITGB3: is active in, IBA | located in, IDA (part of lymphocyte) PMID:19234460; IDA (part of embryonic stem cell) PMID:19933311; IDA (part of mesenchymal stem cell of the bone marrow) PMID:20563599; IDA PMID:22505472; 6 more
- FCN1: located in, EXP PMID:16116205; EXP PMID:20400674; EXP PMID:21037097; IEA
- SCN5A: located in, IDA PMID:14500339; IDA PMID:19666841; IDA (part of cardiac muscle cell) PMID:19943616; IEA
- GRIN2A: located in, ISS; ISS (part of hippocampal neuron; part of synapse); IEA
- PHB2: located in, IDA (part of peripheral blood mononuclear cell; part of T cell) PMID:22417827; IDA PMID:22997079; IEA
- ITGB7 (integrin subunit beta 7): is active in, IBA | located in, IDA (part of T cell) PMID:18308860; IDA PMID:23986478
- CDH5: located in, IDA (part of microvascular endothelial cell) PMID:23288152
- GHSR: located in, IDA PMID:8688086
- KCNE1: located in, IDA PMID:10400998
- CLEC9A: is active in, IBA | located in, IDA PMID:18408006
- NLGN3: is active in, IBA | located in, IDA PMID:15150161; IDA PMID:17292328
- BST2: is active in, IBA | located in, ISS | part of, IMP PMID:22072966
- SLC1A4: located in, HDA PMID:19581412
- DUOX1: located in, IGI with DUOXA1 PMID:22814254; IGI with DUOXA2 PMID:22814254
- IL23R: is active in, IDA PMID:12023369
- FCN3: located in, EXP PMID:26133042; IEA
- SLC1A2: located in, IDA PMID:21399631
- CRIPTO: is active in, IBA | located in, IDA PMID:12925698
- P2RY12 (purinergic receptor P2Y12): located in, HDA (part of platelet) PMID:23382103
- LAMP3: located in, EXP PMID:27329040; IEA
- C4B: located in, EXP PMID:8538770; IEA
- LBP: located in, IDA PMID:11528597; IEA
- LRP4: located in, IDA PMID:20381006; ISS (part of neuron); IEA
- FOLR1: located in, HDA PMID:19581412
- KCNA5: located in, IDA PMID:23264583
- CD40 (CD40 molecule): located in, HDA (part of dendritic cell, human) PMID:23981064; IEA
- AQP11: located in, IDA PMID:16650285
- FCN2: located in, EXP PMID:25344472; IEA
- ANXA1: located in, IDA (part of neutrophil) PMID:22056994
- FOLH1: located in, IDA PMID:12949938
- HLA-DPB1: located in, IMP PMID:20356827
- CFTR: located in, IDA PMID:20658517
- SERPINF2: located in, IDA (part of fibroblast) PMID:17958745
- ITGA1: is active in, IBA | located in, HDA PMID:19581412; IDA (part of embryonic stem cell) PMID:19933311; IDA (part of mesenchymal stem cell of the bone marrow) PMID:20563599; HDA (part of embryonic stem cell) PMID:23658023; 1 more
- PDGFA: located in, IDA PMID:2538439; IDA PMID:2836953; IDA PMID:291037
- SORT1: located in, IDA PMID:10085125
- IRAK1: is active in, IDA PMID:22851693
- GHR: located in, IDA PMID:8137822
- LTF: located in, IDA (part of sperm) PMID:17567961
- MASP1: located in, EXP PMID:22966085; IEA
- ADAM10: located in, IDA PMID:12475894; IDA (part of endothelial cell; part of umbilical vein) PMID:23035126; IDA PMID:23091066; IEA
- UNC5C: located in, EXP PMID:25419706; IEA
- PHB1: located in, IDA (part of peripheral blood mononuclear cell; part of T cell) PMID:22417827; IDA PMID:22997079; IDA (part of endothelial cell of umbilical vein) PMID:24732013; IEA
- LPAR2: located in, IDA PMID:19306925; IEA
- JAM2: is active in, IBA | located in, IDA (part of endothelial cell of umbilical vein) PMID:19740376; IEA
- CCR9: located in, IDA (part of T cell) PMID:18308860
- SIRPA: located in, IDA (part of myeloid cell) PMID:11509594; TAS (part of microglial cell; part of myeloid cell) PMID:25795378; ISS (part of macrophage; part of microglial cell)
- AOC3: located in, IDA PMID:23349812; IDA PMID:9653080
- HLA-E: located in, IDA PMID:12411439; IDA PMID:25631937; IDA PMID:9754572; IEA
- CNTNAP2 (contactin associated protein 2): located in, IDA PMID:19706678
- THBD: located in, IDA PMID:17379830; IEA
- LRPAP1: located in, EXP PMID:11384978; IEA
- IRAK4: is active in, IDA PMID:22851693
- HYAL2: located in, IDA PMID:17170110; ISS; IEA
- SLC46A1: located in, HDA PMID:19581412
- SULF1: is active in, IBA | located in, IDA PMID:12368295; IDA PMID:12686563; IDA PMID:18687675; IDA PMID:19520866; 2 more
- HLA-DRB1: located in, IDA PMID:21502329
- P2RY1: located in, HDA (part of platelet) PMID:23382103
- ITGA7 (integrin subunit alpha 7): is active in, IBA | located in, IC (part of mesenchymal stem cell of the bone marrow) PMID:20563599
- CEACAM6: located in, EXP PMID:1378450; IDA PMID:16204051; IDA PMID:2317824; IC PMID:2803308; 2 more
- MYH9: is active in, IDA PMID:20944748
- TREM1: is active in, IDA PMID:17098818; IBA
- NOTCH4: located in, IDA PMID:11823422
- CR1: located in, IDA (part of T cell; part of tonsil; part of T cell; part of blood) PMID:25742728; IDA PMID:2972794; IDA (part of B cell) PMID:6978375
- CCR10: located in, IDA (part of T cell) PMID:18308860
- CD80: located in, HDA (part of dendritic cell, human) PMID:23981064
- ISLR2: is active in, IBA | located in, ISS
- TYRO3: located in, IDA PMID:7511603
- FAM234A: is active in, IBA | located in, IDA PMID:19349973; HDA PMID:19581412
- ITGAD: is active in, IBA | located in, IC (part of mesenchymal stem cell of the bone marrow) PMID:20563599
- SLITRK6: located in, IDA PMID:23543054
- AREG: located in, IDA PMID:12743035
- MYD88: is active in, IDA PMID:22851693
- ITGA5: is active in, IBA | located in, IDA PMID:17158881; HDA PMID:19581412; IDA (part of mesenchymal stem cell of the bone marrow) PMID:20563599; IDA (part of embryonic stem cell) PMID:23154389; 2 more
- ITGA4 (integrin subunit alpha 4): is active in, IBA | located in, IDA PMID:1715889; IDA (part of T cell) PMID:18308860; IDA (part of mesenchymal stem cell of the bone marrow) PMID:20563599; IDA PMID:23986478; 1 more

GO term: cell surface
The external part of the cell wall and/or plasma membrane.
Identifier: GO:0009986
Synonyms: cell associated; cell bound
Parent terms: is a cellular anatomical structure
Child terms with annotated genes: external side of plasma membrane (386)
